# macrophage chemotaxis (GO:0048246)

Organism: Danio rerio
Source: FishEnrichr library GO Biological Process GeneRIF Predicted zscore
Set type: genes predicted for the term from their co-expression with genes already linked to it

Genes (69):
aicda, arl6ip1, avpr1ab, ca8, cap1, cebp1, cebpa, cxcl11.8, cxcr2, cxcr3.1, cxcr4b, cybb, cyp19a1a, dlx2a, dnaaf11, elocb, elovl5, en1a, etv7, fgf23, fignl1, fli1rs, gadd45aa, gcgrb, gpr183a,
havcr1, hcrt, ifng1, ifng1r, il1b, inpp5d, irf7, LOC100149700, LOC799203, ly86, lyn, marchf8, mboat4, mef2cb, mmp25b, mpeg1.1, mpx, mstna, nme2b.1, osr2, pmaip1, ponzr1, prune2, pth4, ptpn6,
rac2, rap1b, rhoaa, runx3, scinlb, scube1, selp, slc7a7, spi1b, stat5a, syk, tfpi2, tlr1, tlr5a, tnfa, tnfb, tnfrsf1a, traf6, wasb
